# Dmap1 (DNA methyltransferase 1-associated protein 1)

Organism: Mus musculus
Source: TFLink, small-scale evidence

Targets (1):
- Bmi1 (Bmi1 proto-oncogene, polycomb ring finger): inferred by curator [TRRUST]; PMID 17214966, 29087512
